Organism: Homo sapiens
Source: Orphanet rare diseases and associated genes

Associated genes (2):
- CD19 (CD19 molecule): disease-causing germline mutation(s), PMID:21330302
- CD81 (CD81 molecule): disease-causing germline mutation(s), PMID:21970952

Disease: Common variable immunodeficiency phenotype due to CD19/CD81 deficiency
Identifier: ORPHA:696881
Parent terms: is a Common variable immunodeficiency phenotype due to germinal monogenic mutation
